Organism: Xenopus laevis
Source: Gene Ontology annotations
Aspect: cellular component
Evidence codes: IEA electronic annotation; ISS sequence or structural similarity

Genes annotated directly (4):
- prpf31.S (pre-mRNA processing factor 31 S homeolog): part of, IEA; ISS
- snu13.S (small nuclear ribonucleoprotein 13 S homeolog): part of, ISS
- snrpd3.L (small nuclear ribonucleoprotein D3 polypeptide L homeolog): part of, ISS
- snrpf.S (small nuclear ribonucleoprotein polypeptide F S homeolog): part of, ISS

Genes annotated directly: part of, IEA (12):
- cfap410.S (cilia and flagella associated protein 410 S homeolog)
- lsm3.L (LSM3 homolog, U6 small nuclear RNA and mRNA degradation associated L homeolog)
- lsm3.S (LSM3 homolog, U6 small nuclear RNA and mRNA degradation associated S homeolog)
- lsm8.L (LSM8 homolog, U6 small nuclear RNA associated L homeolog)
- lsm8.S (LSM8 homolog, U6 small nuclear RNA associated S homeolog)
- prpf3.S (pre-mRNA processing factor 3 S homeolog)
- prpf31.L (pre-mRNA processing factor 31 L homeolog)
- sart1.S (SART1, U4/U6.U5 tri-snRNP-associated protein 1 S homeolog)
- snrpe.L (small nuclear ribonucleoprotein polypeptide E L homeolog)
- snrpe.S (small nuclear ribonucleoprotein polypeptide E S homeolog)
- txnl4a.S (thioredoxin like 4A S homeolog)
- txnl4b.S (thioredoxin like 4B S homeolog)

GO term: U4/U6 x U5 tri-snRNP complex
A ribonucleoprotein complex that is formed by the association of the U4/U6 and U5 snRNPs.
Identifier: GO:0046540
Synonyms: U4/U6.U5 snRNP complex
Parent terms: is a spliceosomal tri-snRNP complex
